Organism: Homo sapiens
Source: PTMsigDB
Category: kinase substrate sites from in vitro kinase-to-phosphosite screens

Substrates and sites (79):
- CLTC (clathrin heavy chain): S67
- YBX3 (Y-box binding protein 3): T366
- ADD1 (adducin 1): S12
- RANBP2 (RAN binding protein 2): S1400; T1396; T1513; T1517; T1144
- HNRNPF (heterogeneous nuclear ribonucleoprotein F): S104
- DCTN2 (dynactin subunit 2): T198
- MDC1 (mediator of DNA damage checkpoint 1): S453
- CHAF1B (chromatin assembly factor 1 subunit B): S410
- G3BP1 (G3BP stress granule assembly factor 1): S231
- VIM (vimentin): T449
- EIF5B (eukaryotic translation initiation factor 5B): S135
- MTHFD1 (methylenetetrahydrofolate dehydrogenase, cyclohydrolase and formyltetrahydrofolate synthetase 1): T148
- DYNC1H1 (dynein cytoplasmic 1 heavy chain 1): T3081
- NCAPH (non-SMC condensin I complex subunit H): T49
- TP53BP1 (tumor protein p53 binding protein 1): S1353
- TRIM28 (tripartite motif containing 28): T415
- Q16637-4: T25
- ACLY (ATP citrate lyase): S656
- FTSJ3 (FtsJ RNA 2'-O-methyltransferase 3): T573
- LARP7 (La ribonucleoprotein 7, transcriptional regulator): S258
- WASHC2C (WASH complex subunit 2C): S975
- PRKDC (protein kinase, DNA-activated, catalytic subunit): T2649
- ACTB (actin beta): T203
- H1-10 (H1.10 linker histone): S2
- PURB (purine rich element binding protein B): S23
- PLA2G4A (phospholipase A2 group IVA): S724
- EIF3G (eukaryotic translation initiation factor 3 subunit G): T190
- NUCLEOLIN (nucleolin multifunctional protein): S580
- PPP6R3 (protein phosphatase 6 regulatory subunit 3): S772
- EIF3J (eukaryotic translation initiation factor 3 subunit J): T33
- RPS6KA3 (ribosomal protein S6 kinase A3): S715
- TRA2B (transformer 2 beta homolog): T101
- VCP (valosin containing protein): S7; S13
- IFRD1 (interferon related developmental regulator 1): S14
- GSPT1 (G1 to S phase transition 1): S62
- Q9H3K6: T76
- HSPD1 (heat shock protein family D (Hsp60) member 1): S225; S70
- DSP (desmoplakin): S2825
- ANXA1 (annexin A1): S34; S37
- CILK1 (ciliogenesis associated kinase 1): S152; T157
- EPRS1 (glutamyl-prolyl-tRNA synthetase 1): S880
- PAICS (phosphoribosylaminoimidazole carboxylase and phosphoribosylaminoimidazolesuccinocarboxamide synthase): S27
- CHERP (calcium homeostasis endoplasmic reticulum protein): S823
- GIGYF2 (GRB10 interacting GYF protein 2): S236
- CNOT12 (CCR4-NOT transcription complex subunit 12): S695
- CTTN (cortactin): T401
- MKI67 (marker of proliferation Ki-67): S296; S299
- OPTN (optineurin): T468
- FLNA (filamin A): S2311; S2319
- PSMA5 (proteasome 20S subunit alpha 5): S16
- ATN1 (atrophin 1): S101
- NUMA1 (nuclear mitotic apparatus protein 1): S1862; T2000
- GTF2F1 (general transcription factor IIF subunit 1): T389
- RBMX (RNA binding motif protein X-linked): T284
- PPP1R13L (protein phosphatase 1 regulatory subunit 13 like): T123
- CNOT2 (CCR4-NOT transcription complex subunit 2): S242; T246
- HNRNPH1 (heterogeneous nuclear ribonucleoprotein H1): T107
- HNRNPD (heterogeneous nuclear ribonucleoprotein D): T193
- SEC16A (SEC16 homolog A, endoplasmic reticulum export factor): S1149
- RPL27 (ribosomal protein L27): S34; S39
- KRT18 (keratin 18): S30; S31
- HNRNPA2B1 (heterogeneous nuclear ribonucleoprotein A2/B1): S199; S344
- SMC4 (structural maintenance of chromosomes 4): S22
- CEP43 (centrosomal protein 43): S160
- COLGALT1 (collagen beta(1-O)galactosyltransferase 1): S616
- PKN2 (protein kinase N2): T121; T124
- ASS1 (argininosuccinate synthase 1): T219
- KHDRBS1 (KH RNA binding domain containing, signal transduction associated 1): S35; T33
- CEP250 (centrosomal protein 250): S2229
- TJP1 (tight junction protein 1): S912
- DDX17 (DEAD-box helicase 17): S595
- WRNIP1 (WRN helicase interacting protein 1): T116
- EIF1AD (eukaryotic translation initiation factor 1A domain containing): T33
- AKT1S1 (AKT1 substrate 1): S82
- TERF2IP (TERF2 interacting protein): S203
- RPS3 (ribosomal protein S3): T221
- HSF1 (heat shock transcription factor 1): T367
- RPL23A (ribosomal protein L23a): T42
- SNTB1 (syntrophin beta 1): S87

Kinase: ICK (ciliogenesis associated kinase 1)
